Organism: Nakaseomyces glabratus CBS 138
Source: Gene Ontology annotations
Aspect: cellular component
Evidence codes: IEA electronic annotation

Genes annotated directly (3):
- CAGL0C01485g: part of, IEA
- HOS2 (histone deacetylase HOS2): part of, IEA
- RPD3 (histone deacetylase RPD3): part of, IEA

GO term: Rpd3L-Expanded complex
A protein complex that contains a histone deacetylase and is part of the chromatin remodeling machinery. In Saccharomyces cerevisiae this complex contains the Rpd3p, Sin3p, Ume1p, Pho23p, Sap30p, Sds3p, Cti6p, Rxt2p, Rxt3p, Dep1p, Ume6p, Ash1p, Dot6p, Snt1, Sif2p, Set3p, Hos2p, Tos4p and Tod6p proteins.
Identifier: GO:0070210
Synonyms: Clr6-LE complex
Parent terms: is a histone deacetylase complex; part of nuclear chromosome; part of chromatin
